Organism: Danio rerio
Source: FishEnrichr library GO Biological Process GeneRIF
Set type: genes linked to the term through PubMed papers that mention both

Genes (10):
canx, cxcl12a, dusp6, hdac1, lef1, prnpa, smad5, snai1b, sulf1, tgfb1a

Gene list: neuromast primordium migration (GO:0048883)
